GO term: dADP biosynthetic process
Species: Homo sapiens
Database: Gene Ontology annotations
Description: The chemical reactions and pathways resulting in the formation of dADP, deoxyadenosine diphosphate (2'-deoxyadenosine 5'-diphosphate).
Identifier: GO:0006173
Synonyms: dADP anabolism; dADP biosynthesis; dADP formation; dADP synthesis
Parent terms: is a purine deoxyribonucleotide biosynthetic process; is a purine deoxyribonucleoside diphosphate biosynthetic process; is a deoxyribonucleoside diphosphate biosynthetic process; is a dADP metabolic process
Aspect: biological process
Evidence codes: TAS traceable author statement

Genes annotated directly (1):
- AK5 (adenylate kinase 5): involved in, TAS PMID:10215863
